# embryonic outer optic lobe primordium

Organism: Drosophila melanogaster
Source: Alliance of Genome Resources curated wild-type expression

Primordium of the late extended germ band and closure embryo that gives rise to the larval outer optic anlage. It develops from the posterior lip of the visual primordium.

Genes expressed here (2):
- shg (shotgun): (embryonic stage 12, RNA in situ); (embryonic stage 11, RNA in situ)
- Vsx1 (Visual system homeobox 1): (embryonic stage 14, in situ reporter) PMID:36135799; (embryonic stage 13, in situ reporter) PMID:36135799; 1 more

Identifier: FBbt:00005822
Synonyms: P1 OOA
Parent terms: is a developing embryonic structure; is a primordium; is a anterior ectoderm derivative; part of embryonic optic lobe primordium
